Transcription factor: HIVEP1 (HIVEP zinc finger 1)
Species: Homo sapiens
Database: ChEA3 tissue library, urinary
Content: genes co-expressed with the factor in samples of this tissue

Co-expressed genes (300):
CBL, RP11-792A8.3, CTD-2010I16.1, HIVEP2, ABCA1, ERN1, LYST, ATP5MFP6, CMA1, TCP11L2, KLF3P1, AQP9, EP300, MMP19, PTPRC, AKAP13, RPS12P27, CTD-2370N5.3, MEDAG, KMT2A, IL2RA, CTC-287O8.1, LHFPL2, ITGAX, OR5B21,
PDE4B, SLC12A6, MXD1, KMT2E, SERTAD2, INHBA, CTD-2262B20.1, SLAMF1, CTD-2017C7.3, PRDM2, IL7R, P2RY10, MTCO1P11, IKZF1, JMJD1C, SSH2, NFKB1, LCP2, IL1B, JAML, OR7E115P, TRBV29OR9-2, YWHAQP6, PRG4, QRSL1P3,
NFATC2, WIPF1, GZMB, SERPINB9, GPR68, RPS16P5, ARHGAP21, RP11-170L3.4, PIK3R5, ELF1, LRRC8C, HSPE1P28, ETS1, MTF1, CTSG, PRDM1, LCP1, AC092580.2, PMP22, CPA3, LIPN, MTRNR2L8, ZSWIM6, MTND5P2, PIK3CG,
THAP2, SDCBPP1, FNIP1, GPR141, RP11-571F15.2, RPS2P44, SUMO4, PRKCH, CCSER2, PDSS1P1, KAT6A, MARF1, CHD2, DOCK10, MTRNR2L6, TRAJ16, TNFSF8, GS1-115G20.2, KCNA3, RP11-616K22.1, CD96, GRAP2, RP11-155N3.4, PLAUR, RP11-411G7.2,
RPL7P25, RP11-392A14.9, PTGS2, KDM7A, GEM, CYLD, HELZ, RP11-813P10.1, ZCCHC2, ATXN7, RP11-667K14.8, MTCO3P23, RP5-1042K10.12, RP11-274J7.3, RP11-62J1.3, RP11-274B21.1, KLRB1, RP11-247I13.6, SEC24B, ACOD1, TRAF6, RP3-425C14.6, SLFN5, GIT2, IL1RN,
CAP2P1, RP11-635N19.2, TRAT1, FCMR, UBR4, IL10, MCEMP1, RP11-71C5.2, TRAJ35, IL10RA, ETV6, TGFB3, TRAJ4, CSGALNACT2, RP11-3K24.3, GAPT, RP11-214K3.5, SETD2, PHF12, RPS3P2, RP11-34E5.4, CLEC2D, CXorf65, RUBCN, RP11-526D8.11,
NKX3-1, PTPRE, NANOGP5, MRPL53P1, LGALS12, SETX, RP11-872D17.8, TIMM9P1, RC3H1, TRAJ20, TRAJ2, CSF2RB, ZNF407, TRBVB, AFF4, IL2RG, SFR1P1, PRRC2C, SHLD2P2, STX11, RP11-56B16.2, FRYL, TRAJ50, RP11-812I20.2, RP11-116B19.2,
TET2, ADGRE3, OR52P1, RP11-82O19.2, TRAJ21, RP11-417N10.5, TPM3P1, MAMLD1, NPAT, RESF1, ITGAL, CBLB, ASAP1, PLET1, TRAJ36, IGKV1-6, CDCA4P1, RP11-382A20.1, GPRC5A, CD53, BACH2, RNF111, TNIP3, TAB2, HNRNPA1P29,
EMSY, AOAH, TRBV6-1, RAB11FIP1P1, RP11-393I2.2, CD28, GPR84, ELMO1, KPNA4, MTCO3P24, RP11-697H9.5, CTC-788C1.2, AC090154.1, OR51R1P, RP5-1174J21.2, AP004289.2, RP11-627K11.3, TRAJ11, NCOA6, TRAV24, RFX7, IGHV6-1, MLLT10, SIK3, TRBV25-1,
TRGV7, SATB1, SIPA1L1, CRYZP1, RORA, IL6, H2AZP6, AC011742.3, RASSF5, OTUD4, NDUFA5P2, RGS17P1, PLXNC1, BMP2K, DOCK9, SIN3A, AC004824.1, AC004824.2, AC079199.2, DDI1, RP11-413E1.2, TRGV10, CYTIP, AC003989.3, CASKP1,
CCR3, RP11-56B16.1, CD55, ZEB2, ADGRE2, STK10, RP11-572F4.1, TNFAIP6, IL16, MMP8, TRAV22, MYCBP2, RHOH, IGHV3-29, BRWD3, FTLP6, WDR44, RP11-263K4.1, RP3-522P13.2, GTF3AP2, TRBV7-9, KMT2C, CEMIP2, USF3, RFFL,
SLA, RP11-558F24.2, SSH1, ALG3P1, AC007790.4, MS4A14, LRRC18, TRAJ18, MAP3K8, KDM3A, PGBD4P1, DAPP1, GNLY, UTS2, PEAK1, WDR7, MTCO3P8, RP11-589M4.4, CDY4P, TUT7, CNST, ERC1, MTRNR2L11, RP11-720N19.1, LL22NC03-48A11.14
